animal organ regeneration
Danio rerio, ZFIN single-gene phenotypes, by affected structure or process

The regrowth of a lost or destroyed animal organ.

Identifier: GO:0031100
Parent terms: is a regeneration; is a animal organ development
Aspect: biological process

Genes whose perturbation gives this phenotype (1):
- top2a (DNA topoisomerase II alpha): (disrupted) top2a<cz4/+> (AB) ZDB-PUB-090424-16; (disrupted) top2a<hi3635Tg/+> ZDB-PUB-090424-16
